# thymidine metabolic process

Organism: Sus scrofa
Source: Gene Ontology annotations
Aspect: biological process
Evidence codes: IEA electronic annotation

The chemical reactions and pathways involving thymidine, deoxyribosylthymine thymine 2-deoxyriboside, a deoxynucleoside very widely distributed but occurring almost entirely as phosphoric esters in deoxynucleotides and deoxyribonucleic acid, DNA.

Genes annotated directly (1):
- TK1 (thymidine kinase 1): involved in, IEA

Further genes annotated to more specific terms (1):
- DTYMK (deoxythymidylate kinase)

Identifier: GO:0046104
Synonyms: deoxyribosylthymine metabolic process; deoxyribosylthymine metabolism; thymidine metabolism
Parent terms: is a pyrimidine deoxyribonucleoside metabolic process
Child terms with annotated genes: thymidine biosynthetic process (2)
